# brain edema

Organism: Caenorhabditis elegans
Source: Alliance of Genome Resources disease annotations
Evidence codes: IEA electronic annotation

A brain disease that is characterized by excess accumulation of fluid in the intracellular and/or extracellular spaces of the brain, has symptom nausea, has symptom vomiting, has symptom blurred vision, has symptom seizure, has symptom coma.

Associated genes (22):
- aqp-1 (Aquaporin): marker via orthology, IEA based on AQP3 (Hsa)
- aqp-2 (Aquaporin-9): marker via orthology, IEA based on AQP3 (Hsa)
- aqp-3 (Aquaporin-3): marker via orthology, IEA based on AQP3 (Hsa)
- aqp-7 (Aquaporin-9): marker via orthology, IEA based on AQP3 (Hsa)
- aqp-8 (Aquaporin-9): marker via orthology, IEA based on AQP3 (Hsa)
- dys-1 (Dystrophin;Dystrophin-1): implicated via orthology, IEA based on Dmd (Rno)
- gnrr-4 (G-protein coupled receptors family 1 profile domain-containing protein): marker via orthology, IEA based on F2r (Rno)
- ifa-1 (Intermediate filament protein A;Intermediate filament protein ifa-1): marker via orthology, IEA based on Gfap (Rno)
- ifa-3 (Intermediate filament protein ifa-3): marker via orthology, IEA based on Gfap (Rno)
- K03B8.6 (uncharacterized protein): marker via orthology, IEA based on Mmp9 (Rno)
- kcnl-1 (Calmodulin-binding domain-containing protein): marker via orthology, IEA based on KCNN4 (Hsa)
- kcnl-3 (Small conductance calcium-activated potassium channel-like protein 3): marker via orthology, IEA based on KCNN4 (Hsa)
- kcnl-4 (Calmodulin-binding domain-containing protein): marker via orthology, IEA based on KCNN4 (Hsa)
- ntr-1 (G-protein coupled receptors family 1 profile domain-containing protein;Nematocin receptor 1): implicated via orthology, IEA based on Avpr1a (Rno)
- ntr-2 (Nematocin receptor 2): implicated via orthology, IEA based on Avpr1a (Rno)
- sod-2 (Superoxide dismutase): marker via orthology, IEA based on SOD2 (Hsa)
- sod-3 (Superoxide dismutase): marker via orthology, IEA based on SOD2 (Hsa)
- srp-2 (Serpin domain-containing protein): marker via orthology, IEA based on Serpine2 (Rno)
- srp-8 (Serpin domain-containing protein): marker via orthology, IEA based on Serpine2 (Rno)
- unc-2 (Voltage-dependent calcium channel type A subunit alpha-1): marker via orthology, IEA based on CACNA1B (Hsa)
- zmp-2 (Matrix metalloproteinase-B): marker via orthology, IEA based on Mmp9 (Rno)
- zmp-3 (Matrix metalloproteinase-C): marker via orthology, IEA based on Mmp9 (Rno)

Identifier: DOID:4724
Synonyms: Brain Swelling; brain swellings; Cerebral Edema; Cerebral Edemas, Vasogenic; Cytotoxic Brain Edema; Cytotoxic Cerebral Edema
Parent terms: is a Edema; is a brain disease
